# GABA-A receptor complex

Organism: Homo sapiens
Source: Harmonizome dataset GO Cellular Component Annotations 2025
Set type: cellular component
Association: gene-cellular component associations from curated gene annotations
Measurement: association by literature curation

A protein complex which is capable of GABA-A receptor activity. In human, it is usually composed of either two alpha, two beta and one gamma chain of the GABA-A receptor subunits or 5 chains of the GABA-A receptor subunits rho1-3 (formally known as GABA-C receptor). (Gene Ontology, GO_1902711)

Genes (19):
GABRB1, GABRA6, GABRR1, GABRG3, GABRG2, GABRA5, GABRR2, GABRR3, GABRA4, GABRE, GABRA3, GABRB2, GABRD, GABRG1, GABRP, GABRA1, GABRQ, GABRB3, GABRA2

Link: http://amigo.geneontology.org/amigo/term/GO:1902711
